Organism: Danio rerio
Source: Alliance of Genome Resources curated wild-type expression
Aspect: zebrafish anatomy

Genes expressed here (3):
- gad1b (glutamate decarboxylase 1b): (Adult, RNA in situ) PMID:19673006
- pcdh17 (protocadherin 17): (Adult, RNA in situ) PMID:25612302
- pcdh19 (protocadherin 19): (Adult, RNA in situ) PMID:25612302

Structure: intermediate thalamic nucleus
Identifier: ZFA:0000370
Synonyms: intermediate thalamic nuclei
Parent terms: is a ventral thalamus nucleus; part of ventral thalamus
